# muscle contraction (GO:0006936)

Organism: Drosophila melanogaster
Source: FlyEnrichr library GO Biological Process 2018
Set type: genes annotated to a Gene Ontology biological process

Genes (14):
- bt (bent)
- Ca-alpha1D (Ca[2+]-channel protein alpha[[1]] subunit D)
- Chd64 (Chd64)
- Mhc (Myosin heavy chain)
- Mlc1 (Myosin alkali light chain 1)
- Pkd2 (Polycystic kidney disease 2)
- RyR (Ryanodine receptor)
- Synj (Synaptojanin)
- Tm1 (Tropomyosin 1)
- Tm2 (Tropomyosin 2)
- tn (thin)
- up (upheld)
- wupA (wings up A)
- zip (zipper)
